Organism: Homo sapiens
Source: TFLink, small-scale evidence

Targets (3):
- CD40 (CD40 molecule): inferred by curator [TRRUST]; PMID 29087512, 16143987
- TICAM1 (TIR domain containing adaptor molecule 1): inferred by curator [TRRUST]; PMID 29087512, 14530355, 20047764
- VEGFA (vascular endothelial growth factor A): inferred by curator [TRRUST]; PMID 22326918, 29087512

Transcription factor: TRAF6 (TNF receptor associated factor 6)
